Meckel syndrome 7
Homo sapiens, Alliance of Genome Resources disease annotations

A Meckel syndrome that has material basis in an autosomal recessive mutation of the NPHP3 gene on chromosome 3q22.1.

Identifier: DOID:0070121
Synonyms: Goldston syndrome; Meckel-Gruber syndrome, type 7; Meckel like syndrome; Meckel syndrome, type 7; MKS7; NPHP3-related Meckel-like syndrome
Parent terms: is a Meckel syndrome; is a renal-hepatic-pancreatic dysplasia; is a Dandy Walker Cyst; is a Pancreatic Cyst
Evidence codes: IAGP association of genotype and phenotype

Associated genes (1):
- NPHP3 (nephrocystin 3): implicated, IAGP
